Organism: Homo sapiens
Source: Harmonizome dataset GO Biological Process Annotations 2023
Set type: biological process
Association: gene-biological process associations from curated gene annotations
Measurement: association by literature curation

Genes (15):
ATM, DCP2, ERI1, EXOSC10, EXOSC4, LSM1, MTPAP, SSB, TENT2, TENT4B, TUT1, TUT4, TUT7, UPF1, XRN1

Set: histone mRNA catabolic process
The chemical reactions and pathways resulting in the breakdown of histone messenger RNA (mRNA). (Gene Ontology, GO_0071044)
Link: http://amigo.geneontology.org/amigo/term/GO_0071044
